Sclerosing Cholangitis
Homo sapiens, Enrichr library GeDiPNet 2023

Set type: genes associated with a disease
Resource: http://gedipnet.bicnirrh.res.in/

Genes (25):
- SH2B3 (SH2B adaptor protein 3)
- ATXN2 (ataxin 2)
- HDAC7 (histone deacetylase 7)
- PUS10 (pseudouridine synthase 10)
- MMEL1 (membrane metalloendopeptidase like 1)
- MIR4435-2HG (MIR4435-2 host gene)
- TCF4 (transcription factor 4)
- DCDC2 (doublecortin domain containing 2)
- SIK2 (salt inducible kinase 2)
- BLTP1 (bridge-like lipid transfer protein family member 1)
- MST1 (macrophage stimulating 1)
- KAAG1 (kidney associated DCDC2 antisense RNA 1)
- GPR35 (G protein-coupled receptor 35)
- UBASH3A (ubiquitin associated and SH3 domain containing A)
- NOS2 (nitric oxide synthase 2)
- IL2RA (interleukin 2 receptor subunit alpha)
- ABCB4 (ATP binding cassette subfamily B member 4)
- RIC8B (RIC8 guanine nucleotide exchange factor B)
- PRKD2 (protein kinase D2)
- BCL2L11 (BCL2 like 11)
- HIF1A (hypoxia inducible factor 1 subunit alpha)
- BSN (bassoon presynaptic cytomatrix protein)
- PHLDB1 (pleckstrin homology like domain family B member 1)
- CD226 (CD226 molecule)
- RMI2 (RecQ mediated genome instability 2)
